aromatic amino acid biosynthetic process
Candida tropicalis MYA-3404, Gene Ontology annotations

The chemical reactions and pathways resulting in the formation of an amino acid whose structure includes an aromatic ring.

Identifier: GO:0009073
Synonyms: aromatic amino acid family anabolism; aromatic amino acid family biosynthesis; aromatic amino acid family formation; aromatic amino acid family synthesis
Parent terms: is a aromatic amino acid metabolic process; is a carboxylic acid biosynthetic process
Child terms with annotated genes: L-histidine biosynthetic process (7); L-tryptophan biosynthetic process (2); L-tyrosine biosynthetic process (1); L-phenylalanine biosynthetic process (1)
Aspect: biological process
Evidence codes: IEA electronic annotation

Genes annotated directly: acts upstream of or within, IEA (7):
ARO7 ARO3 ARO4 ARO9 ARO1 ARO8 ARO2

Further genes annotated to more specific terms (11):
- CTRG_03852 (1-(5-phosphoribosyl)-5- ((5-phosphoribosylamino)methylideneamino)imidazole-4-carboxamide isomerase)
- CTRG_05126 (histidinol-phosphatase)
- HIS1 (ATP phosphoribosyltransferase)
- HIS3 (imidazoleglycerol-phosphate dehydratase)
- HIS4 (trifunctional histidinol dehydrogenase/phosphoribosyl-AMP cyclohydrolase/phosphoribosyl-ATP diphosphatase)
- HIS5 (histidinol-phosphate transaminase)
- HIS7 (imidazoleglycerol-phosphate synthase)
- PHA2 (prephenate dehydratase)
- TRP1 (phosphoribosylanthranilate isomerase)
- TRP2 (anthranilate synthase)
- TYR1 (prephenate dehydrogenase (NADP(+)))
